# junctional sarcoplasmic reticulum membrane

Organism: Danio rerio
Source: Gene Ontology annotations
Aspect: cellular component
Evidence codes: IBA biological aspect of ancestor

The part of the sarcoplasmic reticulum membrane that contains calcium release channels, is devoted to calcium release and is juxtaposed to transverse tubule membrane. The junctional sarcoplasmic reticulum membrane consists of the junctional region of the terminal cisterna membrane.

Genes annotated directly (1):
- si:ch211-266g18.10 (si:ch211-266g18.10): is active in, IBA

Identifier: GO:0014701
Parent terms: is a sarcoplasmic reticulum membrane
